Organism: Rattus norvegicus
Source: miEAA, miRWalk Pathways mature

microRNAs (2):
rno-miR-128-3p, rno-miR-146a-5p

microRNA set: P00002 Alpha adrenergic receptor signaling pathway
